HLA-A (Homo sapiens): relations recorded in curated interaction databases

HLA-A interacts with AARS2 (IntAct) [PMID 34591642]; ACE2 (BioGRID) [PMID 34709727]; ADAM2 (IntAct) [PMID 28514442]; ADAM30 (BioGRID) [PMID 33961781]; ADAM33 (IntAct/BioGRID) [PMID 28514442]; ADSS2 (BioGRID) [PMID 27684187]; AHCY (IntAct) [PMID 28877994]; AIP (IntAct) [PMID 34591642]; ALK (IntAct/BioGRID) [PMID 35384245]; ANKFY1 (BioGRID) [PMID 34079125]; ANPEP (BioGRID) [PMID 34709727]; APEX1 (BIND) [PMID 15674341]; APLP2 (HPRD) [PMID 19184004]; APOM (IntAct) [PMID 28514442]; ARF6 (BioGRID) [PMID 34079125]; ARL6IP4 (IntAct) [PMID 32814053]; ASIC4 (BioGRID) [PMID 33961781]; ASPSCR1 (IntAct) [PMID 34591642]; ATF2 (BIND) [PMID 15546613]; ATG5 (BioGRID) [PMID 33024031]; ATM (BioGRID) [PMID 20064447]; ATP1B4 (BioGRID) [PMID 26186194]; ATP2A1 (BioGRID) [PMID 34079125]; ATP2A3 (IntAct) [PMID 17353931]; ATXN3 (IntAct/BioGRID) [PMID 26496610].
HLA-A interacts with AURKA (IntAct) [PMID 34591642]; B2M (BIND/IntAct/BioGRID/HPRD) [PMID 93026, 1448153, 8805302, 10878370, 11502003, 11584024 and 12 more]; B3GAT1 (BioGRID) [PMID 34079125]; BAG5 (BioGRID) [PMID 32850835]; BAG6 (BioGRID) [PMID 21636303]; BCAP31 (BioGRID/HPRD) [PMID 11163199, 17056546, 19342655, 34079125]; BET1 (IntAct/BioGRID) [PMID 29568061]; BIRC3 (BioGRID) [PMID 30948266]; BMI1 (IntAct) [PMID 34316702]; BMP2K (IntAct) [PMID 34591642]; BMPR1A (BioGRID) [PMID 27684187]; BTK (IntAct) [PMID 34591642]; BTN3A3 (HPRD) [PMID 8617928]; BTNL2 (BioGRID) [PMID 33961781]; BUD31 (IntAct/BioGRID) [PMID 28298427]; C11orf52 (BioGRID) [PMID 34079125]; CALR (BIND/BioGRID/HPRD) [PMID 10508608, 15383281, 17055437, 36136978]; CALR3 (BioGRID) [PMID 34079125]; CAMK2G (IntAct) [PMID 34591642]; CANX (IntAct/BioGRID/HPRD) [PMID 17467700, 29568061, 35271311]; CAV1 (BioGRID) [PMID 34079125]; CBL (BioGRID) [PMID 36470425]; CBX1 (IntAct) [PMID 34591642]; CCDC6 (BioGRID) [PMID 35384245]; CCDC8 (BioGRID) [PMID 24711643].
HLA-A interacts with CCNF (BioGRID) [PMID 36114006]; CCR9 (IntAct/BioGRID) [PMID 28298427]; CD1B (IntAct/BioGRID) [PMID 26186194, 28514442]; CD300E (IntAct) [PMID 28514442]; CD3E (IntAct/BioGRID) [PMID 26186194, 28514442]; CD53 (HPRD) [PMID 8816400]; CD81 (HPRD) [PMID 8816400]; CD82 (HPRD) [PMID 8816400]; CD8A (BioGRID/HPRD) [PMID 9177355, 10809759]; CD9 (IntAct) [PMID 23289620]; CDC42 (BioGRID) [PMID 31871319]; CDK2 (IntAct/BioGRID) [PMID 34591642, 36736316]; CDK5 (IntAct) [PMID 34591642]; CDK7 (IntAct) [PMID 34591642]; CDK9 (BioGRID) [PMID 27684187]; CENPV (IntAct) [PMID 32814053]; CFTR (IntAct) [PMID 36012204]; CLEC16A (BioGRID) [PMID 36538041]; CLEC4D (BioGRID) [PMID 34709727]; CLEC4E (BioGRID) [PMID 34709727]; COPB1 (BioGRID) [PMID 11884415]; COPG1 (BioGRID) [PMID 11884415]; COQ8A (IntAct/BioGRID) [PMID 32707033]; CPN1 (IntAct) [PMID 32814053]; CRIPTO (IntAct) [PMID 28514442].
HLA-A interacts with CSK (IntAct) [PMID 34591642]; CSNK1A1 (IntAct) [PMID 34591642]; CTAG1A (BIND) [PMID 15004033]; CTAG1B (BIND) [PMID 15004033]; CTBP1 (IntAct) [PMID 31041561]; CTNNB1 (BIND) [PMID 15735679]; CTSB (BioGRID) [PMID 34709727]; CTSL (BioGRID) [PMID 34709727]; CTSS (BioGRID) [PMID 34709727]; CTTN (IntAct) [PMID 28877994]; CUL7 (BioGRID) [PMID 24711643]; CXADR (BioGRID) [PMID 34079125]; CYB5R3 (BioGRID) [PMID 31536960]; DDR2 (IntAct/BioGRID) [PMID 35384245]; DDX5 (BIND) [PMID 15660129]; DEK (HPRD) [PMID 9684994]; DERL1 (BioGRID/HPRD) [PMID 15215855, 21245296, 34079125]; DIRAS3 (BioGRID) [PMID 34079125]; DLK2 (IntAct) [PMID 28514442]; DLST (IntAct/BioGRID) [PMID 29128334]; DNAJC25 (BioGRID) [PMID 33957083]; DNAJC5 (BioGRID) [PMID 33957083]; DNASE1L1 (BioGRID) [PMID 33961781]; DPP4 (BioGRID) [PMID 34709727]; DSCAM (IntAct) [PMID 35914814].
HLA-A interacts with E2F1 (BIND) [PMID 11799066, 11799067]; E2F4 (BIND) [PMID 11799066, 11799067, 15525513, 15782160]; EBAG9 (BioGRID) [PMID 34079125]; EFHD1 (IntAct) [PMID 17353931]; EGFR (IntAct/BioGRID) [PMID 24189400, 24797263]; EGLN3 (BioGRID) [PMID 26972000]; EIF3E (IntAct) [PMID 32814053]; EIF5B (IntAct) [PMID 34591642]; ELOVL5 (BioGRID) [PMID 34079125]; EMC1 (BioGRID) [PMID 27342126]; EMC2 (BioGRID) [PMID 27342126]; EMC4 (BioGRID) [PMID 27342126]; ENTPD7 (IntAct) [PMID 28514442]; EP300 (BIND/BioGRID) [PMID 11314031, 33742100]; EPHA10 (IntAct/BioGRID) [PMID 35384245]; ERBB2 (HPRD) [PMID 10593938]; ERBB3 (IntAct/BioGRID) [PMID 24189400, 26186194, 28514442, 35384245]; ERGIC1 (BioGRID) [PMID 34079125]; ETFB (IntAct) [PMID 26439010]; EZH2 (BioGRID) [PMID 36517590]; EZR (BioGRID) [PMID 34079125]; FAM20C (BioGRID) [PMID 32149426]; FANCD2 (BioGRID) [PMID 31180492]; FCGRT (IntAct) [PMID 28514442]; FGFR1 (IntAct/BioGRID) [PMID 35384245].
HLA-A interacts with FGFR2 (IntAct/BioGRID) [PMID 35384245]; FGFR4 (IntAct/BioGRID) [PMID 35384245]; FGG (IntAct) [PMID 17467700]; FKBP5 (IntAct) [PMID 34591642]; FLOT2 (IntAct) [PMID 34591642]; FLT3 (IntAct/BioGRID) [PMID 32707033]; FLT4 (IntAct/BioGRID) [PMID 35384245]; FN3KRP (IntAct) [PMID 34591642]; FOLR1 (BioGRID) [PMID 34185411]; FURIN (BioGRID) [PMID 34709727]; FUT3 (IntAct) [PMID 28514442]; G3BP1 (IntAct) [PMID 34901782]; GAA (IntAct) [PMID 34591642]; GABRA6 (IntAct) [PMID 28514442]; GABRE (IntAct/BioGRID) [PMID 26186194, 28514442]; GABRG2 (IntAct) [PMID 28514442]; GJA1 (BioGRID) [PMID 34079125]; GJD3 (BioGRID) [PMID 34079125]; GLB1 (IntAct) [PMID 28514442]; GNAS (BioGRID) [PMID 9914489]; GPC1 (BioGRID) [PMID 27576135]; GPR35 (IntAct/BioGRID) [PMID 28298427]; GPR37 (BioGRID) [PMID 25977097]; GPRASP2 (IntAct) [PMID 32814053]; GSK3A (IntAct) [PMID 34591642].
HLA-A interacts with GSK3B (IntAct) [PMID 34591642]; GTF3C3 (IntAct) [PMID 34591642]; H4C1 (BIND) [PMID 15688035]; H4C11 (BIND) [PMID 15688035]; H4C12 (BIND) [PMID 15688035]; H4C13 (BIND) [PMID 15688035]; H4C14 (BIND) [PMID 15688035]; H4C15 (BIND) [PMID 15688035]; H4C16 (BIND) [PMID 15688035]; H4C2 (BIND) [PMID 15688035]; H4C3 (BIND) [PMID 15688035]; H4C4 (BIND) [PMID 15688035]; H4C5 (BIND) [PMID 15688035]; H4C6 (BIND) [PMID 15688035]; H4C8 (BIND) [PMID 15688035]; H4C9 (BIND) [PMID 15688035]; HADHB (BioGRID) [PMID 31536960]; HDAC1 (BIND) [PMID 15674334]; HERC2 (BioGRID) [PMID 25476789]; HIF1AN (BioGRID) [PMID 31299612]; HINT1 (IntAct) [PMID 34591642]; HLA-B (IntAct/BioGRID/HPRD) [PMID 10508608, 17353931, 26186194, 28514442]; HLA-C (IntAct/BioGRID) [PMID 17353931, 26186194, 28514442, 33961781]; HLA-DPA1 (IntAct/BioGRID) [PMID 26186194, 28514442]; HLA-DQA1 (BioGRID) [PMID 26186194].
HLA-A interacts with HLA-DQB1 (BioGRID) [PMID 33961781]; HLA-DRA (BIND) [PMID 8316295]; HLA-DRB1 (BIND) [PMID 8316295]; HLA-DRB3 (BioGRID) [PMID 33961781]; HLA-DRB5 (BioGRID) [PMID 26186194]; HLA-E (IntAct/BioGRID) [PMID 26186194, 28514442]; HLA-F (IntAct) [PMID 20483783, 26439010]; HLA-G (IntAct/BioGRID) [PMID 17353931, 28514442, 33961781]; HOGA1 (BioGRID) [PMID 9586631]; HOXC4 (IntAct) [PMID 32814053]; HRAS (IntAct/BioGRID) [PMID 30194290, 30639242]; HS2ST1 (IntAct/BioGRID) [PMID 26186194, 28514442]; HSCB (IntAct/BioGRID) [PMID 28380382]; HSD17B11 (BioGRID) [PMID 34079125]; HSD3B7 (BioGRID) [PMID 34079125]; HSP90AA1 (IntAct) [PMID 26439010]; HYOU1 (IntAct) [PMID 17353931]; ID2 (IntAct) [PMID 32814053]; IFI16 (BioGRID) [PMID 25693804]; IFITM1 (BioGRID) [PMID 34709727]; IFITM3 (BioGRID) [PMID 34709727]; IGF1R (IntAct/BioGRID) [PMID 35384245]; IL12RB2 (IntAct) [PMID 28514442]; IL13RA2 (IntAct) [PMID 28514442]; IL20RB (IntAct/BioGRID) [PMID 26186194, 28514442].
HLA-A interacts with IL27RA (IntAct) [PMID 28514442]; ILK (IntAct/BioGRID) [PMID 25852190, 32707033]; IMMP2L (BioGRID) [PMID 31617661]; INSR (IntAct/BioGRID) [PMID 35384245]; IRAK1 (BioGRID) [PMID 25852190]; ITFG1 (BioGRID) [PMID 25437307]; ITM2B (IntAct/BioGRID) [PMID 26186194, 28514442]; JUN (BIND) [PMID 15546613]; KDM5A (BIND) [PMID 15949438]; KIF14 (BioGRID) [PMID 31586073]; KIR2DL3 (IntAct) [PMID 19858347]; KIR2DS4 (IntAct) [PMID 19858347, 24018270]; KIR3DL1 (IntAct) [PMID 25740999, 27649529]; KIR3DL2 (IntAct/BioGRID) [PMID 8617928, 24018270]; KIR3DS1 (IntAct) [PMID 27649529]; KLK2 (BioGRID) [PMID 12047747]; KLKB1 (BioGRID) [PMID 12047747]; KRAS (IntAct/BioGRID) [PMID 30194290, 34079125]; KRBOX4 (IntAct) [PMID 32814053]; KRTAP3-1 (IntAct) [PMID 32814053]; LAMP1 (IntAct/BioGRID) [PMID 29568061, 34079125]; LAMP2 (BioGRID) [PMID 34079125]; LAMP3 (BioGRID) [PMID 34079125]; LAMTOR1 (BioGRID) [PMID 34079125]; LAP3 (IntAct) [PMID 34591642].
HLA-A interacts with LHX5 (IntAct) [PMID 32814053]; LILRB1 (IntAct/BioGRID/HPRD) [PMID 12853576, 12897781, 24018270, 27649529]; LILRB2 (IntAct/HPRD) [PMID 12853576, 24018270, 27649529]; LILRB4 (IntAct) [PMID 28514442]; LLGL1 (IntAct) [PMID 34591642]; LMAN1 (BioGRID) [PMID 19342655, 34079125]; LMBR1L (BioGRID) [PMID 31073040]; LRRC4C (IntAct) [PMID 28514442]; LTB4R2 (IntAct/BioGRID) [PMID 28298427]; LYN (BioGRID) [PMID 34079125]; MAGEA1 (BIND/BioGRID/HPRD) [PMID 8647853, 12097420]; MAGEA4 (BioGRID/HPRD) [PMID 11502003, 21815906]; MAP1LC3B (BioGRID) [PMID 33545068]; MAP2K2 (IntAct/BioGRID) [PMID 32707033, 34591642]; MAPK1 (IntAct) [PMID 34591642]; MAPK14 (IntAct) [PMID 34591642]; MAPK6 (BioGRID) [PMID 26972000]; MAPK8 (IntAct) [PMID 34591642]; MARCKS (BioGRID) [PMID 34079125]; MED1 (BIND) [PMID 15989967]; MED21 (BIND) [PMID 15989967]; MEOX2 (BioGRID) [PMID 24722188]; MEP1B (IntAct) [PMID 27180358]; MET (IntAct/BioGRID) [PMID 35384245]; MEX3B (BioGRID) [PMID 29496759].
HLA-A interacts with MEX3C (BioGRID) [PMID 28808060, 36112698]; MICOS13 (IntAct) [PMID 17353931]; MIS18A (IntAct) [PMID 26439010]; MITF (BIND) [PMID 15716956]; MME (IntAct) [PMID 23289620, 28514442]; MMGT1 (BioGRID) [PMID 27342126]; MMS19 (BioGRID) [PMID 22678362]; MOB2 (BioGRID) [PMID 37536630]; MOV10 (IntAct) [PMID 26439010]; MS4A1 (HPRD) [PMID 8816400]; MYC (BIND/BioGRID) [PMID 15856024, 35013218]; MYCN (BioGRID) [PMID 35013218]; MYL12A (IntAct) [PMID 34591642]; NAPA (IntAct) [PMID 28877994]; NAPG (IntAct) [PMID 28877994]; NAXD (IntAct/BioGRID) [PMID 28514442]; NBR1 (BioGRID) [PMID 33545068]; NEK9 (IntAct) [PMID 34591642]; NIT2 (IntAct) [PMID 34591642]; NME1 (IntAct) [PMID 34591642]; NME4 (IntAct) [PMID 34591642]; NPC1 (BioGRID) [PMID 33144569]; NQO2 (IntAct) [PMID 34591642]; NRAS (IntAct/BioGRID) [PMID 30194290, 30639242]; NRN1 (IntAct) [PMID 28514442].
HLA-A interacts with NRP1 (BioGRID) [PMID 34709727]; NTRK1 (BioGRID) [PMID 25921289]; NTRK3 (IntAct/BioGRID) [PMID 32707033, 35384245]; NUDT5 (IntAct) [PMID 34591642]; OASL (IntAct/BioGRID) [PMID 30833792]; OCLN (BioGRID) [PMID 34079125]; OPCML (IntAct) [PMID 28514442]; P2RX5 (IntAct) [PMID 28514442]; PAK1 (IntAct/BioGRID) [PMID 31980649]; PAK4 (IntAct) [PMID 34591642]; PALS1 (IntAct) [PMID 20831383]; PANX1 (BioGRID) [PMID 34079125]; PAX3 (BIND) [PMID 15688035]; PCDHB11 (IntAct) [PMID 28514442]; PCDHB15 (IntAct/BioGRID) [PMID 26496610]; PCM1 (BioGRID) [PMID 35384245]; PDGFRB (IntAct/BioGRID) [PMID 35384245]; PDIA2 (HPRD) [PMID 17055437]; PDIA3 (IntAct/BioGRID/HPRD) [PMID 9545232, 10508608, 17055437, 17467700, 36136978]; PDK2 (IntAct/BioGRID) [PMID 32707033]; PDXK (IntAct) [PMID 34591642]; PHGDH (IntAct) [PMID 28877994]; PKD1L1-AS1 (IntAct/BioGRID) [PMID 28514442, 33961781]; PLB1 (IntAct) [PMID 32814053]; PLEKHA7 (IntAct) [PMID 28877994].
HLA-A interacts with PMAIP1 (BioGRID) [PMID 32913203]; PMEL (BIND) [PMID 15814707]; POLR2A (BIND) [PMID 15899964]; POLRMT (BIND) [PMID 16079853]; POMK (IntAct/BioGRID) [PMID 32707033]; PPAT (IntAct) [PMID 34591642]; PRG2 (IntAct/BioGRID) [PMID 26186194, 28514442]; PRKAA1 (IntAct) [PMID 34591642]; PRKAG1 (IntAct) [PMID 34591642]; PRKAR1A (IntAct/BioGRID/HPRD) [PMID 6333425, 31980649]; PRKCA (HPRD) [PMID 2941417]; PRKN (BioGRID) [PMID 35256949, 35509820]; PRNP (BioGRID) [PMID 36543142]; PROS1 (IntAct) [PMID 32814053]; PSMD2 (BioGRID) [PMID 21245296]; PTCH1 (IntAct/BioGRID) [PMID 26186194, 28514442]; PTGS2 (IntAct/BioGRID) [PMID 30021884]; PTPN5 (IntAct/BioGRID) [PMID 27880917]; PTPRO (BioGRID) [PMID 27432908]; PXN (IntAct/BioGRID) [PMID 31980649]; RAB11A (BioGRID) [PMID 34079125]; RAB2A (BioGRID) [PMID 34079125]; RAB35 (BioGRID) [PMID 34079125]; RAB4A (BioGRID) [PMID 34079125]; RAB5A (BioGRID) [PMID 34079125].
HLA-A interacts with RAB5C (BioGRID) [PMID 34079125]; RAB9A (BioGRID) [PMID 34079125]; RAC1 (BioGRID) [PMID 31871319]; RAC2 (BioGRID) [PMID 31871319]; RAC3 (BioGRID) [PMID 31871319]; RAF1 (IntAct/BioGRID) [PMID 32707033]; RB1 (BIND) [PMID 15716956, 15949438]; RBL2 (BIND) [PMID 15525513, 15949438]; RBM39 (BioGRID) [PMID 28302793]; RET (BioGRID) [PMID 35384245]; RHOA (BioGRID) [PMID 31871319]; RHOB (BioGRID) [PMID 31871319, 34079125]; RHOBTB1 (BIND) [PMID 15949438]; RHOC (BioGRID) [PMID 31871319]; RHOD (BioGRID) [PMID 31871319]; RHOF (BioGRID) [PMID 31871319]; RHOG (BioGRID) [PMID 31871319]; RHOH (BioGRID) [PMID 31871319]; RHOJ (BioGRID) [PMID 31871319]; RHOQ (BioGRID) [PMID 31871319]; RHOU (BioGRID) [PMID 31871319]; RHOV (BioGRID) [PMID 31871319]; RIMS3 (IntAct) [PMID 32814053]; RIPK2 (IntAct) [PMID 34591642]; RND1 (BioGRID) [PMID 31871319].
HLA-A interacts with RND2 (BioGRID) [PMID 31871319]; RND3 (BioGRID) [PMID 31871319]; RNF128 (BioGRID) [PMID 32614325]; RNF4 (BioGRID) [PMID 29180619]; ROR1 (IntAct/BioGRID) [PMID 35384245]; RPN1 (IntAct/BioGRID) [PMID 28877994, 34079125]; RPN2 (BioGRID) [PMID 34079125]; RPRD1B (IntAct) [PMID 28877994]; RPS27A (HPRD) [PMID 14722266]; RPS6KB2 (BioGRID) [PMID 25324306]; RPSA (IntAct) [PMID 28877994]; RRBP1 (IntAct) [PMID 28877994]; RSPRY1 (IntAct) [PMID 28877994]; RYBP (IntAct) [PMID 34316702]; RYK (IntAct/BioGRID) [PMID 35384245]; SAFB (IntAct) [PMID 28877994]; SCARA3 (IntAct/BioGRID) [PMID 26186194, 28514442]; SCLT1 (IntAct/BioGRID) [PMID 26638075]; SCNN1D (IntAct) [PMID 28514442]; SDC4 (IntAct) [PMID 28877994]; SDHA (IntAct/BioGRID) [PMID 29128334]; SEC13 (IntAct) [PMID 28877994]; SEC23A (IntAct) [PMID 28877994]; SEC23B (IntAct) [PMID 28877994]; SEC24C (IntAct) [PMID 28877994].
HLA-A interacts with SEC61A1 (BioGRID) [PMID 14644099]; SEC62 (BioGRID) [PMID 34079125]; SEH1L (IntAct) [PMID 28877994]; SEMA7A (IntAct) [PMID 28877994]; SEPHS1 (IntAct) [PMID 28877994]; SEPTIN2 (IntAct) [PMID 28877994]; SEPTIN7 (IntAct) [PMID 28877994]; SERPINH1 (IntAct) [PMID 28877994]; SET (IntAct) [PMID 28877994]; SETD1A (IntAct) [PMID 28877994]; SF1 (IntAct) [PMID 28877994]; SFPQ (IntAct) [PMID 28877994]; SGF29 (IntAct) [PMID 28877994]; SGTA (IntAct) [PMID 28877994]; SH3GL1 (IntAct) [PMID 28877994]; SH3KBP1 (IntAct) [PMID 28877994]; SHKBP1 (IntAct) [PMID 28877994]; SHOC2 (IntAct/BioGRID) [PMID 31980649]; SIPA1L3 (IntAct) [PMID 28877994]; SLBP (IntAct) [PMID 28877994]; SLC16A11 (IntAct) [PMID 28666119]; SLC39A5 (IntAct/BioGRID) [PMID 28514442]; SMARCA4 (BIND) [PMID 15780937]; SMC2 (IntAct) [PMID 17353931, 26439010]; SMN1 (IntAct) [PMID 28877994].
HLA-A interacts with SMN2 (IntAct) [PMID 28877994]; SMTN (IntAct) [PMID 28877994]; SNRNP70 (IntAct) [PMID 28877994]; SNW1 (IntAct) [PMID 28877994, 32814053]; SNX6 (IntAct) [PMID 34591642]; SNX9 (IntAct) [PMID 28877994]; SORBS1 (IntAct) [PMID 28877994]; SORBS2 (IntAct) [PMID 28877994]; SP1 (BIND) [PMID 11314031, 15674334]; SP3 (BIND) [PMID 11314031]; SPINT1 (IntAct) [PMID 28877994]; SPTAN1 (IntAct) [PMID 28877994]; SPTBN1 (IntAct) [PMID 28877994]; SQSTM1 (IntAct) [PMID 28877994]; SRC (IntAct/HPRD) [PMID 6304688, 28877994]; SRRM2 (IntAct) [PMID 28877994]; SRRT (IntAct) [PMID 28877994]; SSR1 (IntAct) [PMID 28877994]; SSR4 (IntAct) [PMID 17353931]; SSTR3 (BioGRID) [PMID 19071123]; STAT3 (BioGRID) [PMID 21988832]; STIM1 (IntAct) [PMID 32814053]; STK32B (IntAct/BioGRID) [PMID 32707033]; STK32C (IntAct/BioGRID) [PMID 32707033]; STOML2 (IntAct) [PMID 28877994].
HLA-A interacts with STON2 (IntAct) [PMID 28877994]; STRN3 (IntAct) [PMID 32814053]; STX4 (BioGRID) [PMID 34079125]; STX6 (BioGRID) [PMID 34079125]; STX7 (BioGRID) [PMID 34079125]; SUPT6H (IntAct) [PMID 34591642]; SYVN1 (BioGRID) [PMID 21245296]; TAF1 (BIND) [PMID 15899964]; TAF4B (BIND) [PMID 15601843]; TAP1 (BioGRID/HPRD) [PMID 10508608, 11884415, 17055437, 36136978]; TAP2 (BioGRID/HPRD) [PMID 8805302, 10508608, 17055437, 36136978]; TAPBP (IntAct/BioGRID/HPRD) [PMID 8769474, 10508608, 11884415, 17055437, 24163410, 26439010]; TAPBPL (IntAct/BioGRID) [PMID 24163410, 26439010, 34591642, 36136978]; TAX1BP1 (BioGRID) [PMID 33545068]; TCTN2 (IntAct/BioGRID) [PMID 28514442]; TCTN3 (IntAct) [PMID 26638075]; TFRC (BioGRID) [PMID 34709727]; TGFB1 (BioGRID) [PMID 27684187]; TGOLN2 (IntAct/BioGRID) [PMID 29568061, 35696571]; TMEM106B (BioGRID) [PMID 33545068]; TMEM129 (BioGRID) [PMID 24807418, 25030448]; TMEM17 (IntAct/BioGRID) [PMID 26638075]; TMEM30B (IntAct) [PMID 28514442]; TMEM41B (BioGRID) [PMID 30352685]; TMPRSS11B (IntAct/BioGRID) [PMID 28514442, 34709727].
HLA-A interacts with TMPRSS2 (BioGRID) [PMID 34709727]; TMPRSS3 (IntAct/BioGRID) [PMID 28514442]; TMPRSS4 (BioGRID) [PMID 34709727]; TMT1A (BioGRID) [PMID 34079125]; TOLLIP (BioGRID) [PMID 33545068]; TOMM34 (IntAct) [PMID 34591642]; TOR1A (IntAct) [PMID 28514442]; TP53 (BIND) [PMID 15660129, 15674334, 15856012, 15989967, 16009130]; TP63 (BIND) [PMID 15856012]; TP73 (BIND) [PMID 15856012, 15893728]; TRA (BioGRID) [PMID 9586631]; TRAM1 (BioGRID) [PMID 19121997]; TRAV21 (BIND) [PMID 10878370]; TRBC1 (BIND) [PMID 10878370]; TRBV6-5 (BIND) [PMID 10878370]; TRIM67 (BioGRID) [PMID 36215168]; TRMT6 (IntAct) [PMID 34591642]; TTC4 (IntAct) [PMID 34591642]; TYRO3 (IntAct/BioGRID) [PMID 35384245]; UBA52 (HPRD) [PMID 14722266]; UBB (HPRD) [PMID 14722266]; UBC (BioGRID/HPRD) [PMID 14722266, 16196087]; UBE2J1 (BioGRID) [PMID 21245296]; UBXN6 (IntAct) [PMID 34591642]; UGGT1 (IntAct/BioGRID) [PMID 17353931].
HLA-A interacts with UGGT2 (IntAct) [PMID 17353931]; UGT1A7 (BioGRID) [PMID 33961781]; USP5 (IntAct) [PMID 34591642]; VAV1 (IntAct/BioGRID) [PMID 31980649]; VCP (BioGRID) [PMID 20702414, 35562734]; VIPR1 (IntAct) [PMID 21414141]; VIRMA (BioGRID) [PMID 29507755]; WDR5 (BioGRID) [PMID 33022573]; WDR55 (IntAct) [PMID 34591642]; XIAP (IntAct) [PMID 34591642]; ZACN (IntAct/BioGRID) [PMID 26186194, 28514442]; ZBTB17 (BIND) [PMID 15856024, 16142238]; ZC2HC1C (IntAct) [PMID 32814053]; ZDHHC17 (IntAct/BioGRID) [PMID 24705354]; ZFPL1 (BioGRID) [PMID 34079125]; ZFYVE21 (IntAct) [PMID 32814053]; ZKSCAN8 (IntAct) [PMID 32814053]; ZRANB1 (BioGRID) [PMID 35944360].